# PMC7668098-pnas.2011884117.sd12.xlsx-downregulated DE genes-Glu And GABA Ch-down-DE Genes

Organism: Homo sapiens
Source: Enrichr library Rummagene signatures
Set type: gene sets mined from supplementary tables of open-access papers
Resource: https://rummagene.com/

Labelled down (171):
EOGT, MED21, SPESP1, B3GALT4, ADGRF3, MREG, VSTM5, ATG10, HENMT1, KLHL41, HTR5A, PAK6, ANAPC10, RPL22, POLR3G, TNXB, GNB3, PROM1, TATDN3, PGBD1, CKMT1B, ZWILCH, AKR1C2, VSIG1, DEPDC1B,
XYLB, PGBD2, CRYBG3, RPP40, GCH1, SIVA1, NANOG, AKR1E2, GATAD1, LUC7L2, USE1, PPFIBP2, ADRA1B, SLC5A8, KIF6, ETV4, CA13, PLK3, ZNF395, PAMR1, ADAMTSL4, KCNMB2, TYW2, CCDC88B, AKR1C3,
ERP27, DSC3, PLCB3, PDE8A, PPIL3, SCPEP1, TREML2, PHF11, CYB5D1, FAM151B, ZNRD2, USP40, PCGF3, SGK2, ODF2L, EFHB, GPR61, VIP, AASDH, GREM1, GSTM3, PSMG4, CTSC, KIF23, B4GALNT4,
MRPS25, C1QTNF2, FUCA2, TPP1, DNAH12, ZNF846, ADAM8, NGDN, AGBL1, LY6G5C, CFAP46, ERICH1, CFAP74, NANOGP1, CMC2, BUB1B-PAK6, PLEKHA5, ODAD3, LIPT1, FANCG, ATP5MC3, FAM20A, DBNDD2, SLC35E2A, PPT2,
LAMA4, RIOX2, FGF7, CFAP92, TNXA, LTO1, FREM2, CRABP2, CPAP, CYP20A1, DDA1, B3GNT4, KMT5A, CCNB3, CKMT1A, STRADA, SHISA7, EMB, MSS51, RABL2B, DPH6, MTHFD2L, PJVK, MAP1LC3A, TEK,
DSN1, HEMK1, CDON, ARL10, QTGAL, ZFP37, SLC35E2B, MTERF4, FANCM, KBTBD12, AKR1C4, METTL4, SNAP23, HAGHL, NANOGP8, RHBDL1, ATP6V1G1, CDKAL1, EXO5, ZNF235, CD276, SLC22A13, RABL2A, PHOSPHO2, YDJC,
LRRC28, AP3S2, DUT, RPL9, SLC22A14, MED28, DTD2, TM7SF2, PTGS1, LEKR1, NAALAD2, POMK, RHOXF1, PHF7, AKR1C1, C1D, LVRN, DUS3L, VAX1, SHC4, TNFRSF19

Study: PMC7668098
